# Rnf144a

Organism: Mus musculus
Source: miEAA, miRTarBase mature

microRNAs (6):
mmu-miR-149-5p, mmu-miR-362-5p, mmu-miR-425-5p, mmu-miR-712-5p, mmu-miR-758-3p, mmu-miR-9-5p
